Structure: adult somatic muscle cell of abdomen
Species: Drosophila melanogaster
Database: Alliance of Genome Resources curated wild-type expression
Description: Any muscle cell (FBbt:00005074) that is part of some adult somatic muscle of abdomen (FBbt:00058966).
Identifier: FBbt:00003447
Synonyms: skeletal muscle cell of abdomen
Parent terms: is a adult somatic muscle cell; part of adult somatic muscle of abdomen
Child terms with annotated genes: muscle cell of abdominal 1 dorsal longitudinal muscle (1); abdominal dorsal muscle cell (2); abdominal lateral tergosternal muscle cell (1); abdominal ventral muscle cell (1); male abdominal muscle cell (4); female abdominal somatic muscle cell (1)

Genes expressed here (6):
- Act79B (Actin 79B): (pharate adult stage P12, in situ reporter) PMID:2499492; (pharate adult stage P8, in situ reporter) PMID:2499492; 16 more
- GluRIIA (Glutamate receptor IIA): (adult stage, in situ reporter) PMID:14689489
- mbl (muscleblind): (adult stage, immunohistochemistry) PMID:15703191
- Mhc (Myosin heavy chain): (adult stage, transcript expression) PMID:2116987; (pharate adult stage P11, RNA in situ) PMID:2549511; 1 more
- Oct-TyrR (Octopamine-Tyramine receptor): (adult stage, in situ reporter) PMID:25743690
- Sh (Shaker): (adult stage, in situ reporter) PMID:14689489

Further genes annotated to more specific terms (5):
- dsx (doublesex)
- Wnt4 (Wnt oncogene analog 4)
- GluRIIE (Glutamate receptor IIE)
- fru (fruitless)
- Zasp52 (Z band alternatively spliced PDZ-motif protein 52)
